# hypomyelinating leukodystrophy 22

Organism: Rattus norvegicus
Source: Rat Genome Database disease ontology annotations
Evidence codes: ISO sequence orthology

A hypomyelinating leukodystrophy characterized by global developmental delay with mildly impaired intellectual development, motor impairment with limited or no ability to walk, and dysarthria that has material basis in heterozygous mutation in the CLDN11 gene on chromosome 3q26.

Genes annotated directly (1):
- Cldn11 (claudin 11): ISO from OMIM; ISO from ClinVar PMID:25741868

Identifier: DOID:0070402
Synonyms: HLD22
Parent terms: is a autosomal dominant disease; is a hypomyelinating leukodystrophy
